PMC7917282-table3.xlsx-Depression Candidate targets-PLK2 PLK2
Homo sapiens, Enrichr library Rummagene kinases

Study: PMC7917282
Set type: gene sets mined from supplementary tables of open-access papers
Resource: https://rummagene.com/

Genes (153):
TRPC4, DISC1, IFNA5, CPLX2, RAP1A, OPHN1, TOR1A, SYT7, GABRD, GABRA1, PAX6, GRID2, OTX2, SCN2A, TPH1, BAG1, NCDN, BDKRB1, TYMP, TPH2, PER3, ACAD9, IDO1, SGCE, TRPV1,
IFNA2, NPY, TRPA1, NOS1, ABCD1, EPO, XK, CLOCK, SYT3, OPN4, PPT1, HPCA, HRH1, DUS1L, WFS1, EFNB3, RIC3, GAS1, AIM2, CREB1, RAP2A, ADRA2C, GABRG3, EFNB2, IFNA7,
GRIA1, HTR2A, DRD1, CRHR1, SLC6A4, IFNA21, MBD1, TBX1, KCND3, IFNA17, DNMT1, ADRB2, AP3B1, IFNA1, PINK1, FKBP5, CHRM5, CHRFAM7A, ALG9, UBE2A, PICK1, CASP3, TAP1, GABRB2, MAOB,
PDGFB, HTR1A, MYL3, PANX1, GRIK1, EPOR, BDNF, TRRAP, GSK3B, GLYAT, IFNA6, TCF4, LHPP, CHRNA7, SYNJ1, GRM1, GRIA2, TSC2, FMR1, BPNT1, WNT8A, ADCY1, IFNA16, SMPD4, MC4R,
IFNA4, HEXA, MTOR, RTEL1, TWNK, MAOA, GABRG2, HTR2C, KIF17, APOE, MCHR1, BSN, NR3C1, NT5C3A, OPRL1, VAMP2, MICU1, TACR3, CD247, MMP9, COX15, GFAP, DLG4, OPRM1, IFNA13,
GRM4, IFNA10, LEP, OPRD1, SCN1A, LINC02210-CRHR1, LGI1, HTR2B, HPS1, ADRA2A, GRM2, FZD8, CNR1, IFNA8, CALCA, DRD2, RIMS1, TACR1, NRN1, TRPC5, CHRNA2, BSCL2, THAP1, NCS1, GRM7,
ARF1, IFNA14, DRD4
